# GOBP_NEGATIVE_REGULATION_OF_DNA_BINDING

Organism: Homo sapiens
Source: MSigDB 2026.2.Hs, GO biological process

negative regulation of DNA binding

Members (13):
- CPNE1 (copine 1)
- E2F1 (E2F transcription factor 1)
- HMGA2 (high mobility group AT-hook 2)
- IFI16 (interferon gamma inducible protein 16)
- ILRUN (inflammation and lipid regulator with UBA-like and NBR1-like domains)
- JUN (Jun proto-oncogene, AP-1 transcription factor subunit)
- LEF1 (lymphoid enhancer binding factor 1)
- NFIB (nuclear factor I B)
- RSF1 (remodeling and spacing factor 1)
- SOX11 (SRY-box transcription factor 11)
- SUMO4 (small ubiquitin like modifier 4)
- TFAP4 (transcription factor AP-4)
- ZNF593 (zinc finger protein 593)

Exact source: GO:0043392
